Compound: Imidazoleacetic acid
Species: Homo sapiens
Database: Probes & Drugs

Targets (30):
- ALDH1A1 (aldehyde dehydrogenase 1 family member A1): biochemical pActivity 4.53
- CHRM1 (cholinergic receptor muscarinic 1): biochemical pActivity 7.2
- CYP3A4 (cytochrome P450 family 3 subfamily A member 4): biochemical pActivity 4.5
- FFP: biochemical pActivity 4.32
- GABRA1 (gamma-aminobutyric acid type A receptor subunit alpha1): biochemical pActivity 6.05
- GABRA2 (gamma-aminobutyric acid type A receptor subunit alpha2): biochemical pActivity 6.05
- GABRA3 (gamma-aminobutyric acid type A receptor subunit alpha3): biochemical pActivity 6.05
- GABRA4 (gamma-aminobutyric acid type A receptor subunit alpha4): biochemical pActivity 6.05
- GABRA5 (gamma-aminobutyric acid type A receptor subunit alpha5): biochemical pActivity 6.05
- GABRA6 (gamma-aminobutyric acid type A receptor subunit alpha6): biochemical pActivity 6.05
- GABRB1 (gamma-aminobutyric acid type A receptor subunit beta1): biochemical pActivity 6.05
- GABRB2 (gamma-aminobutyric acid type A receptor subunit beta2): biochemical pActivity 6.05
- GABRB3 (gamma-aminobutyric acid type A receptor subunit beta3): biochemical pActivity 6.05
- GABRD (gamma-aminobutyric acid type A receptor subunit delta): biochemical pActivity 6.05
- GABRE (gamma-aminobutyric acid type A receptor subunit epsilon): biochemical pActivity 6.05
- GABRG1 (gamma-aminobutyric acid type A receptor subunit gamma1): biochemical pActivity 6.05
- GABRG2 (gamma-aminobutyric acid type A receptor subunit gamma2): biochemical pActivity 6.05
- GABRG3 (gamma-aminobutyric acid type A receptor subunit gamma3): biochemical pActivity 6.05
- GABRP (gamma-aminobutyric acid type A receptor subunit pi): biochemical pActivity 6.05
- GABRQ (gamma-aminobutyric acid type A receptor subunit theta): biochemical pActivity 6.05
- GABRR1 (gamma-aminobutyric acid type A receptor subunit rho1): cellular pActivity 5.07
- GABRR2 (gamma-aminobutyric acid type A receptor subunit rho2): cellular pActivity 5.52
- GABRR3 (gamma-aminobutyric acid type A receptor subunit rho3): biochemical pActivity 6.82
- KDM4E (lysine demethylase 4E): biochemical pActivity 4.85
- MAPT (microtubule associated protein tau): biochemical pActivity 4.43
- NFKB1 (nuclear factor kappa B subunit 1): biochemical pActivity 6.4
- NFO: biochemical pActivity 4.3
- PMP22 (peripheral myelin protein 22): biochemical pActivity 4.02
- SLC6A11 (solute carrier family 6 member 11): cellular pActivity 4.76
- TSHR (thyroid stimulating hormone receptor): biochemical pActivity 4.4
